Organism: Homo sapiens
Source: Enrichr library Jensen COMPARTMENTS
Set type: proteins located in a subcellular compartment
Resource: http://compartments.jensenlab.org/

Genes (260):
SCNN1G, SCN10A, SCNN1A, CHRND, ANO2, BEST2, TRPC4, SCN2A, KCNJ11, KCNT1, CHRNA7, BEST1, CLDN17, CLIC1, HCN2, ASPH, GLRA1, EPS8, GRIA4, GABRE, KCNV1, GLRA4, SCN9A, SCN5A, RYR3,
CPT1C, CHRNA6, GRIN3B, PKD1L1, KCNAB1, SHISA8, CATSPER1, GLRA3, CHRNA5, CACNA1F, CLCC1, GRIA1, KCNV2, CACNB2, KCNG4, GABRP, KCNJ2, CACNG3, GRID2, KCNA3, GRIN2A, GABRR3, GABRG1, CHRNA3, BEST3,
KCNT2, KCNA2, AMIGO1, GABRD, KCNQ2, GLRB, CAMK2D, SHANK1, ANO1, TRPC5, KCND1, TTYH3, CACNA2D4, SMDT1, SCN1A, GABRG3, CASQ2, KCNA6, KCNMB3, SCN4B, GRIK4, GABRA1, CTTN, KCNIP3, CACNB1,
MICU1, KCNH4, CNIH3, KCNIP2, FKBP1B, KCNK2, STXBP5, GABRB1, VWC2, AKAP6, CACNA2D1, VWC2L, GRIK2, PORCN, KCNE2, KCNJ6, GRIA3, KCND2, CATSPER4, CLIC5, CNIH2, KCNG1, CACNG5, CACNA1I, KCNJ16,
HERPUD1, LRRC8A, GABRR2, MCUB, HSPA2, KCNA7, KCNJ14, KCNH1, CFTR, CLCN2, GABRA2, CATSPER3, KCNA5, CHRNG, KCNS2, CACNA1C, KCNJ8, CACNG2, KCNJ3, STX1A, GABRA3, ABCC8, CHRNB4, KCNC4, KCNJ1,
CNTNAP2, KCNC2, KCNK4, CACNG8, KCNQ1, KCNIP1, CHRNA1, KCNMB4, CLCNKB, CACNA1E, CLIC6, CATSPERE, KCNF1, GRIN2D, CATSPERD, SCN3A, DLG4, PTK2B, CACNA1H, KCNMB2, GRIA2, CNTNAP1, GRIK5, SACM1L, KCNC1,
DLG3, CLIC3, GRIN2B, KCNMB1, CACNA2D2, CHRNA4, CLCNKA, CHRNB1, SCN7A, FXYD1, SHISA6, CACNA1B, KCNE5, KCNJ5, KCNA10, KCNE1, SCNN1B, SHISA9, FXYD3, ATP2A1, KCNQ5, HTR3A, KCNA1, SCN8A, OLFM2,
GABRR1, CNGB1, KCNB1, PRKACA, KCNJ4, KCNB2, SHISA7, KCND3, KCNQ4, BEST4, SCN2B, KCNU1, CHRNA9, CLCN1, SLC26A6, CATSPER2, SCN3B, CHRNB3, ABHD12, CACNA1G, KCNE3, KCNMA1, KCNN4, KCNIP4, KCNH2,
CATSPERG, PDE4D, KCNQ3, CACNA1D, GABRB2, KCNG2, TTYH1, CNTN2, KCNAB2, PTPA, GABRQ, OLFM3, DPP6, CHRNE, TTYH2, SCN1B, CACNG4, CHRNB2, GRIN2C, LRRC26, KCNA4, CACNA1S, GABRA6, ANO6, ABHD6,
ABCC9, NLGN1, SCN4A, MICU2, CACNA1A, GRIN1, CATSPERB, CACNB3, KCNG3, HTR3B, CLIC4, GABRG2, GABRA4, CACNG1, CHRNA2, GRIN3A, GABRA5, GABRB3, KCNC3, KCNS1, KCNK6, CHRNA10, CACNG6, SCN11A, RYR2,
CACNA2D3, CLIC2, CACNB4, CACNG7, KCNK1, GLRA2, AKAP9, PKD2L1, RYR1, KCNS3

Gene set: Ion channel complex
